Compounds and their targets, Probes & Drugs
Organism: Homo sapiens

Ro-11-04253: ADRA1A (biochemical pActivity 8.3)
SNAP-5036: ADRA1A (biochemical pActivity 8.38); ADRA1B (biochemical pActivity 7.4); ADRA1D (biochemical pActivity 6.8)
PD217133: ADRA1A (biochemical pActivity 8.39); ADRA1B (biochemical pActivity 8.39); ADRA1D (biochemical pActivity 8.39)
EphA2 agonist 2: ADRA1A (biochemical pActivity 8.6)
SL 890591: ADRA1A (biochemical pActivity 8.65); ADRA1B (biochemical pActivity 7.9); ADRA1D (biochemical pActivity 8.6)
JTH-601: ADRA1A (biochemical pActivity 9.4); ADRA1D (biochemical pActivity 8.9); ADRA1B (biochemical pActivity 8.9)
L-771688: ADRA1A (biochemical pActivity 9.44)
ACEPERONE: ADRA1A (biochemical pActivity 9.77); DRD3 (cellular pActivity 5.0)
CEFOSELIS: ADRA1A (cellular pActivity 4.52)
GIMERACIL: ADRA1A (cellular pActivity 4.58); DPYD (inhibitor; drug target)
lenampicillin: ADRA1A (cellular pActivity 4.61); CHRM1 (cellular pActivity 5.04); TBXA2R (cellular pActivity 4.6)
ACEXAMIC ACID: ADRA1A (cellular pActivity 4.72)
PD155830: ADRA1A (cellular pActivity 5.36)
PD242399: ADRA1A (cellular pActivity 8.53); ADRA1D (cellular pActivity 8.59); ADRA1B (cellular pActivity 7.6)
PD242403: ADRA1A (cellular pActivity 8.95); ADRA1D (cellular pActivity 8.87); ADRA1B (cellular pActivity 7.99)
AH 11110: ADRA1B (antagonist; biochemical pActivity 7.5); MAPT (biochemical pActivity 4.4); ADRA1A (biochemical pActivity 5.6)
[125I]HEAT: ADRA1B (antagonist; biochemical pActivity 8.0); ADRA1D (antagonist; biochemical pActivity 9.5); ADRA1A (antagonist; biochemical pActivity 8.6)
(1R,2S)-PHENYLPROPANOLAMINE: ADRA1B (biochemical pActivity 5.02); ADRA1D (biochemical pActivity 4.66); ADRA1A (biochemical pActivity 5.01)
(S)-9s: ADRA1B (biochemical pActivity 5.92); ADRA1D (biochemical pActivity 5.83; cellular pActivity 6.89); ADRA1A (biochemical pActivity 5.97)
FIDUXOSIN: ADRA1B (biochemical pActivity 7.6); ADRA1D (biochemical pActivity 9.04); FTO (biochemical pActivity 6.31)
RWJ-38063: ADRA1B (cellular pActivity 4.34); ADRA1D (cellular pActivity 6.43); ADRA1A (biochemical pActivity 8.03; cellular pActivity 8.06)
RWJ-68157: ADRA1B (cellular pActivity 5.45); ADRA1D (cellular pActivity 6.3); ADRA1A (biochemical pActivity 7.66; cellular pActivity 7.75)
PD241308: ADRA1B (cellular pActivity 7.26); ADRA1A (cellular pActivity 6.72); ADRA1D (cellular pActivity 7.55)
PD242793: ADRA1B (cellular pActivity 7.8); ADRA1A (cellular pActivity 8.68); ADRA1D (cellular pActivity 9.22)
PD242275: ADRA1B (cellular pActivity 8.27); ADRA1D (cellular pActivity 8.82); ADRA1A (cellular pActivity 8.95)
ABANOQUIL: ADRA1B (inhibitor; biochemical pActivity 10.03); ADRA1D (inhibitor; biochemical pActivity 10.4); ADRA1A (inhibitor; biochemical pActivity 10.4)
[125I]BE-2254: ADRA1B (inverse agonist; biochemical pActivity 10.05); ADRA1D (antagonist; biochemical pActivity 9.7); ADRA1A (antagonist; biochemical pActivity 9.8)
SKF 89748: ADRA1D (agonist; biochemical pActivity 6.1)
RX18: ADRA1D (antagonist; biochemical pActivity 10.25; cellular pActivity 10.25); ADRA1B (cellular pActivity 8.72); ADRA1A (cellular pActivity 9.03)
SNAP5089: ADRA1D (antagonist; biochemical pActivity 5.7); ADRA1A (antagonist; biochemical pActivity 9.3)
RS-100975: ADRA1D (antagonist; biochemical pActivity 7.2; cellular pActivity 7.2); ADRA1A (biochemical pActivity 8.8); ADRA1B (biochemical pActivity 8.8)
(S)-41: ADRA1D (antagonist; biochemical pActivity 9.5)
PD182933: ADRA1D (biochemical pActivity 4.98); PTGS1 (biochemical pActivity 4.52)
BI 0054: ADRA1D (biochemical pActivity 5.0); SLC6A3 (biochemical pActivity 6.08)
PD181750: ADRA1D (biochemical pActivity 5.58); ADRA1A (biochemical pActivity 5.36)
PD134462: ADRA1D (biochemical pActivity 6.13); ADRA1A (biochemical pActivity 7.24); ADRA1B (biochemical pActivity 6.01)
(-)-SNAP-5399: ADRA1D (biochemical pActivity 6.2); ADRA1B (biochemical pActivity 6.49); ADRA1A (biochemical pActivity 9.3)
PD242919: ADRA1D (biochemical pActivity 7.4); ADRA1A (biochemical pActivity 8.4)
GG-818: ADRA1D (biochemical pActivity 7.6); ADRA1A (biochemical pActivity 9.7); ADRA1B (biochemical pActivity 7.8)
RS-97078: ADRA1D (biochemical pActivity 7.7); ADRA1A (biochemical pActivity 8.95)
